Organism: Homo sapiens
Source: Probes & Drugs

Targets (4):
- HTR3A (5-hydroxytryptamine receptor 3A): antagonist; biochemical pActivity 8.51
- HSD17B10 (hydroxysteroid 17-beta dehydrogenase 10): biochemical pActivity 4.7
- TSHR (thyroid stimulating hormone receptor): biochemical pActivity 7.5
- CYP3A4 (cytochrome P450 family 3 subfamily A member 4): biochemical pActivity 5.5

Compound: BP4.879a
